FAM133A (Homo sapiens): relations recorded in curated interaction databases

FAM133A interacts with ACOX3 (BioGRID) [PMID 33961781]; ACTR3B (BioGRID) [PMID 33961781]; ADISSP (BioGRID) [PMID 33961781]; ADSL (BioGRID) [PMID 33961781]; AFF4 (BioGRID) [PMID 33961781]; AGPAT3 (IntAct/BioGRID) [PMID 32296183]; APPL1 (BioGRID) [PMID 33961781]; ATP5IF1 (BioGRID) [PMID 33961781]; BEND7 (IntAct/BioGRID) [PMID 25416956]; BRCA1 (BioGRID) [PMID 34591612]; C1orf226 (BioGRID) [PMID 33961781]; C1orf35 (IntAct/BioGRID) [PMID 32296183]; CASK (BioGRID) [PMID 33961781]; CCNL1 (IntAct/BioGRID) [PMID 32296183]; CEP70 (IntAct/BioGRID) [PMID 25416956, 32296183]; CMTR1 (BioGRID) [PMID 33961781]; CSNK2A1 (IntAct/BioGRID) [PMID 32296183, 33961781]; CSNK2A2 (BioGRID) [PMID 33961781]; CSNK2B (BioGRID) [PMID 33961781]; CT45A1 (IntAct/BioGRID) [PMID 32296183]; DBN1 (BioGRID) [PMID 33961781]; DBT (BioGRID) [PMID 33961781]; DHPS (BioGRID) [PMID 33961781]; DIS3 (BioGRID) [PMID 33961781]; DNM1L (BioGRID) [PMID 33961781].
FAM133A interacts with DNPEP (BioGRID) [PMID 33961781]; DPF2 (BioGRID) [PMID 28533407]; EIF3J (BioGRID) [PMID 33961781]; FAM120B (BioGRID) [PMID 33961781]; FAM133B (BioGRID) [PMID 33961781]; FOLR1 (BioGRID) [PMID 34185411]; GFER (BioGRID) [PMID 33961781]; H2BC15 (IntAct/BioGRID) [PMID 32296183]; HBS1L (BioGRID) [PMID 33961781]; HDDC3 (BioGRID) [PMID 33961781]; HECTD1 (BioGRID) [PMID 33961781]; HSDL2 (BioGRID) [PMID 33961781]; IMPACT (BioGRID) [PMID 33961781]; JMJD6 (BioGRID) [PMID 33961781]; KCTD10 (BioGRID) [PMID 33961781]; KCTD9 (BioGRID) [PMID 33961781]; LANCL2 (BioGRID) [PMID 33961781]; LRRFIP2 (BioGRID) [PMID 33961781]; MACROH2A1 (IntAct/BioGRID) [PMID 32296183]; MACROH2A2 (IntAct/BioGRID) [PMID 32296183]; MAPK1 (BioGRID) [PMID 33961781]; MAPK3 (BioGRID) [PMID 33961781]; MMAB (BioGRID) [PMID 33961781]; NAA35 (BioGRID) [PMID 33961781]; NHERF2 (BioGRID) [PMID 33961781].
FAM133A interacts with NKAPD1 (IntAct/BioGRID) [PMID 32296183]; NOS1AP (IntAct/BioGRID) [PMID 25416956, 33961781]; NT5C2 (BioGRID) [PMID 33961781]; PBK (BioGRID) [PMID 33961781]; PNN (BioGRID) [PMID 33961781]; PPIL4 (BioGRID) [PMID 33961781]; PPP2CA (BioGRID) [PMID 33961781]; PPP4R3A (BioGRID) [PMID 33961781]; PRCP (BioGRID) [PMID 33961781]; PRKCA (BioGRID) [PMID 33961781]; PRPF40A (BioGRID) [PMID 33961781]; PRR13 (IntAct/BioGRID) [PMID 25416956]; RAF1 (BioGRID) [PMID 36244648]; RBMX2 (IntAct/BioGRID) [PMID 32296183]; RFX1 (BioGRID) [PMID 33961781]; RFX2 (BioGRID) [PMID 33961781]; RNF151 (IntAct/BioGRID) [PMID 32296183]; SDCBP2 (IntAct/BioGRID) [PMID 25416956, 27107012, 31515488, 32296183]; SLC16A11 (IntAct) [PMID 28666119]; SPECC1L (BioGRID) [PMID 33961781]; STAC3 (IntAct/BioGRID) [PMID 25416956, 32296183]; THAP1 (IntAct/BioGRID) [PMID 25416956, 32296183]; TJP1 (BioGRID) [PMID 33961781]; TP53 (BioGRID) [PMID 33961781]; TPP2 (BioGRID) [PMID 33961781].
FAM133A interacts with TRAF2 (BioGRID) [PMID 33961781]; TRIM23 (IntAct/BioGRID) [PMID 25416956, 32296183]; UBE3A (BioGRID) [PMID 33961781]; USP7 (BioGRID) [PMID 33961781]; WRAP73 (BioGRID) [PMID 33961781].